Gene set: adrenal gland hyperfunction
Species: Homo sapiens
Database: Harmonizome dataset DISEASES Text-mining Gene-Disease Association Evidence Scores
Set type: disease
Association: gene-disease associations from automated text-mining of biomedical literature
Measurement: association by text-mining

Genes (202):
POMC CRH REN CYP11B2 NR3C1 CYP11B1 SST NR3C2 PRKAR1A HSD3B1 PRL HSD11B1 PDE11A INS TRH HSD11B2 GHRH KCNJ5 SERPINA6 GIPR ARMC5 GIP AVP CYP21A2 SULT2A1
PRKACA IGF1 PDE8B MEN1 SSTR5 GNRH1 MC2R LEP SLC12A3 AVPR1B BGLAP SSTR2 CLCNKB PRKCA CALCA CRHBP GNAS KCNJ1 CHGA SSTR1 HSD3B2 GHRL ACE KCNK9 GCG
SYP HSD17B6 PTH AGT NPPA ACBD3 GAST CORT ENO2 GH1 CYP3A4 SLC12A1 SHBG GHSR CYP11A1 AVPR1A GHR FDX1 ATP2B3 SCG5 CRHR1 BSND CYP2B6 RBAK ALPL
ALPG ALPP VWF NPS CACNA1D MGP PRKAR1B MC3R ZNF226 ALB SLC26A3 GABRA6 NPY SSTR4 NR5A1 ATP1A4 SCNN1G SNHG29 IGF2 WNK4 F8 MC4R IL6 PPARG LHCGR
KCNK3 CYP17A1 UFC1 AGRP SNED1 PGR MC5R TP53 MGAM DNAH8 INHA POR CYB5A BMP4 SMUG1 SCNN1B WNK1 KL STAR ADD1 VIP PPIG INSR ADCY2 CRHR2
TSC22D3 PCP4 FKBP5 NR0B1 CLASP2 MRGPRX2 PRKAR2B F10 DRD2 HAT1 PCSK2 ATP1A1 TXN2 LPL CREB1 GAL PCSK1 GNA12 CRY1 FGF23 LEPR RET TRPM6 HLA-DMA CRY2
TXNIP HDAC2 FGF21 PGK1 H6PD OXT FOXRED1 PLG SSR2 SGK1 RETN ABCC9 TBC1D1 SERPINC1 LIFR ADRB2 SLC5A4 PBK CALM3 CALM2 ZNF222 CALM1 SCNN1A CACNA1H NR4A2
TRPM7 HTR4 TRHR CYTL1 NAGS DNASE1L3 KCNE1 CLDN8 KCNE3 ARRB1 P4HTM KNG1 SOX6 A4GALT GRM3 ALDOB TM4SF5 MKI67 MLX SUDS3 COL1A2 MLANA F3 SSTR3 SIX2
CEL LRRC25
